HLX (H2.0 like homeobox)
Homo sapiens, ChEA3 tissue library, skin

Content: genes co-expressed with the factor in samples of this tissue

Co-expressed genes (300):
HIC1, RASA3, PLEKHO1, VASN, RGMB, MXRA8, POFUT2, MRGPRF, EMILIN1, RP11-329N22.2, CACYBPP3, ENPP7, ANPEP, CYP4F27P, MRPS21P1, AC079776.6, MRC2, RNF186, FLNC, RP11-126O22.6, POM121L3P, RP11-126O22.4, ELK2BP, C1QTNF8, CDHR5,
RP11-126O22.9, RP11-126O22.11, COL6A3, ALPI, RP11-126O22.10, CTD-2278I10.6, GAGE13, EFEMP2, APOA4, CLRN3, NHERF2, RP11-261C10.8, RCN3, HSD3BP4, ALPK2, LCT, LOXL1, MYO7B, VN1R13P, GUCA2A, ABCG8, OR1R1, APOB, DENND5A, FKBP10,
ENG, KRT8P20, TRIOBP, RP11-388G3.1, COL6A1, PARVA, CD248, KRT8P7, COL6A2, RP11-320N7.1, BICRA, SLC6A19, CDHR2, RP11-407N17.3, FLOT1, RP11-738O11.13, DPYS, KANK2, SYDE1, PCOLCE, RARRES2P6, PRAMEF31P, ANXA6, REG1B, IGKV1OR10-1,
NFATC4, RP11-368M16.5, GAGE12H, PIP5K1C, RP11-486O13.3, RP11-164C12.1, CHPF2, CSPG4P3Y, CCL25, RP11-166N6.3, CNTNAP1, ADGRE5, SERBP1P4, NID1, ADGRA2, CERCAM, TGFB1I1, AFAP1, OR2R1P, RP5-837I24.1, Z83313.1, HNRNPA1P43, EVA1B, ZCCHC24, RHBDF1P1,
ST3GAL1, ACY3, TWIST2, CSF1, RPL13P4, AEBP1, TPM2, OR8B12, FARP1, FAM20A, THY1, ASPSCR1, MEP1A, CCN1, RAB3IL1, CAVIN1, CSPG4P4Y, TMEM119, EXT1, CRISP1, NFASC, UGT2A3, PDGFRB, ZNF402P, FABP1,
IDUA, PLIN3, CREB3L1, RP11-290H9.2, ZNRF2P1, P3H1, LTBP2, COL1A2, ARHGEF25, TRAM2, AC010646.3, RP11-314A15.2, MXRA7, AHRR, GALNT10, ITGA5, B3GNT9, KIF7, CLEC11A, RIN3, RP11-365H23.1, CD99, CYB5R3, ACE, MMP2,
NTSR2, STING1, RP4-809F18.1, CITED2, PLXND1, NUMBL, SCARF2, PRRX2, ATP8B2, P3H3, ADAMTS2, CTB-23I7.2, MYL9, SNX18P9, OAF, PKN1, SI, ST3GAL2, TBX3, RP11-193H5.7, RP11-494M8.1, FBN1, PLOD1, SERPINH1, DOK1,
CALHM2, LRP1, CCDC71L, MEP1B, UGT2B17, TGOLN2, MAGED1, CUBNP2, RBP2, AC108059.4, CDH11, RP6-159A1.2, ABL1, DDR2, DAB2, CYP2C19, ISLR, MAN2B2, FBLN2, PLPPR2, IGFBP4, RP11-1094M14.7, COL5A1, LAMB2, ORM1,
FBLN5, TTC28, TLN1, CLIP3, LOX, ZHX3, BACE1, NRP1, POLR2MP1, SLC39A5, VIM, JCAD, SLC16A3, DPEP1, COL1A1, PDLIM7, ZBTB47, VSTM4, SMPD1, COL12A1, DMPK, PAICSP6, FZD2, HOXA11, CBX3P1,
TSPAN4, EMILIN2, RTL8C, SGSH, COLEC12, SYNJ2, GUCA2B, ZC2HC1B, SLC39A13, NR0B2, FAM20C, RAB11FIP5, AOC1, LOXL2, MGAT1, DAP, GRK5, COPZ2, GREM1, ZYX, FN1, WNT5B, DSEL, TRIM3, RP11-433A19.2,
MTATP8P2, PXDC1, CTD-2319I12.10, SH2B3, ARHGAP17, APBB1, PEA15, ALDH3B1, SSC5D, SPOCD1, LBH, DNAAF8, MGRN1, ADAM33, PKDREJ, LAYN, LMCD1, DRAM1, EHD2, AC018892.9, S1PR3, PALM2AKAP2, MUC17, CAVIN3, IRF2BP1,
CUEDC1, ADAM19, PAMR1, PRKCA, RP11-747H12.3, OR13C6P, RARA, NID2, ZNF469, PXDN, AMPD2, HMGN2P22, PAM, EMP3, CACNA1C, CCN2, SNPH, PDGFRA, MGLL, GDNF, SIX5, ALDOB, COL5A2, DKK3, GNA12
